Highly expressed in Biliosphere
Rattus norvegicus, miEAA, Cellular miRNAome Highly expressed mature

microRNAs (12):
rno-miR-30a-5p, rno-miR-143-3p, rno-miR-191a-5p, rno-miR-21-5p, rno-let-7c-5p, rno-miR-141-3p, rno-miR-192-5p, rno-miR-22-3p, rno-let-7f-5p, rno-miR-181a-5p, rno-miR-10a-5p, rno-miR-27a-3p
